Organism: Homo sapiens
Source: KEA3, The Kinase Library library
Content: substrates predicted from peptide-array kinase motifs

Predicted substrates (70):
GNL1 SNRNP70 FRS2 PTPRS TNS1 MBP DDX6 ZCCHC3 OPRM1 CHN2 PHB2 PRAG1 PTPRF MTCL2 ANXA4 PCDH7 DYRK1B ERBB3 UBASH3A CRK FGFR1 POLR1G ETFB PTPN18 YES1
PRPS1 TJP1 CD84 SIRT1 CTNNAL1 TREML1 SCAMP3 GRAP2 VAV1 ERVK3-1 DOK3 DNAJC2 SRCIN1 ARHGEF5 LANCL1 TTYH2 FKBP6 MPIG6B LILRB2 IQGAP1 PTPRK MAP1B USP54 BCAR1 PTPRD
RC3H2 PRRC2C MKI67 MGP ADAM9 DYRK1A PALLD KLC3 IQGAP2 PAG1 SIT1 ANKLE2 EYA3 EZR STYK1 ZAP70 PTK2 LAX1 PHLDB3 CDH5

Kinase: ACK (tyrosine kinase non receptor 2)
